Organism: Rattus norvegicus
Source: Rat Genome Database disease ontology annotations
Evidence codes: ISO sequence orthology; ISS sequence or structural similarity

Genes annotated directly (1):
- Chrne (cholinergic receptor nicotinic epsilon subunit): ISO from OMIM; ISO from ClinVar PMID:10496269; ISS from MouseDO

Disease: congenital myasthenic syndrome 4A
A congenital myasthenic syndrome characterized by postsynaptic neuromuscular junction defects, early-onset progressive muscle weakness, and prolonged opening and activity of the acetylcholine receptor channel that has material basis in heterozygous or rarely biallelic mutation in the CHRNE gene on chromosome 17p13.
Identifier: DOID:0110678
Synonyms: CMS1A1; CMS4A; CMS Ia1; congenital myasthenic syndrome 4A, slow-channel; Congenital Myasthenic Syndrome Type Ia1; congenital myasthenic syndrometype Ia1
Parent terms: is a autosomal dominant disease; is a autosomal recessive disease; is a congenital myasthenic syndrome 4
